Organism: Arabidopsis thaliana
Source: Gene Ontology annotations
Aspect: biological process
Evidence codes: IBA biological aspect of ancestor; IEA electronic annotation; TAS traceable author statement

Genes annotated directly (10):
- AT1G31780 (oligomeric golgi complex subunit): involved in, IEA
- AT1G67930 (Golgi transport complex protein-like protein): involved in, IEA; IBA
- AT5G16300 (Vps51/Vps67 family (components of vesicular transport) protein): involved in, IEA
- AT5G39630 (Vesicle transport v-SNARE family protein): acts upstream of or within, TAS PMID:11115874
- ATSYP24 (syntaxin): acts upstream of or within, TAS PMID:11115874
- CASP (CCAAT-displacement protein alternatively spliced product): involved in, IEA
- GOS11 (golgi snare 11): acts upstream of or within, TAS PMID:11115874
- GOS12 (golgi snare 12): acts upstream of or within, TAS PMID:11115874
- VTI13 (vesicle transport V-snare 13): acts upstream of or within, TAS PMID:11115874
- VTI1B (Vesicle transport v-SNARE family protein): acts upstream of or within, TAS PMID:11115874

Genes annotated directly: involved in, IBA (17):
YKT61 AT4G08520 RABH1c AT1G60970 AT1G15370 AT4G31490 NSF RABH1e AT4G24840 TRS120 RABH1a RAB6A RABH1d AT4G31480 ATYKT62 AT3G09800 CLUB

Further genes annotated to more specific terms (6):
- ARA4 (P-loop containing nucleoside triphosphate hydrolases superfamily protein)
- AT1G73430 (sec34-like family protein)
- AT4G01395 (conserved oligomeric Golgi complex subunit 4)
- AT5G11980 (conserved oligomeric Golgi complex component-related / COG complex component-like protein)
- GC1
- GC2 (golgin Putative 2)

GO term: intra-Golgi vesicle-mediated transport
The directed movement of substances within the Golgi, mediated by small transport vesicles. These either fuse with the cis-Golgi or with each other to form the membrane stacks known as the cis-Golgi reticulum (network).
Identifier: GO:0006891
Synonyms: intra-Golgi transport
Parent terms: is a Golgi vesicle transport
Child terms with annotated genes: retrograde transport, vesicle recycling within Golgi (6); inter-Golgi cisterna vesicle-mediated transport (3)
